Compounds and their targets, Probes & Drugs
Organism: Homo sapiens
Each line gives the genes, then the name.

IDO1 (biochemical pActivity 5.46) -> PD181886
IDO1 (biochemical pActivity 5.46; cellular pActivity 5.04) -> PD218784
IDO1 (biochemical pActivity 5.46; cellular pActivity 5.34) -> PD180150
IDO1 (biochemical pActivity 5.47); TDO2 (biochemical pActivity 4.22) -> β-Oxindolylalanine hydrochloride
IDO1 (biochemical pActivity 5.58; cellular pActivity 5.2); MAPT (biochemical pActivity 4.45); FFP (biochemical pActivity 4.35) -> NSC89349
IDO1 (biochemical pActivity 5.5; cellular pActivity 5.96) -> PD182124
IDO1 (biochemical pActivity 5.6) -> PD181837
IDO1 (biochemical pActivity 5.64) -> PD180494
IDO1 (biochemical pActivity 5.66; cellular pActivity 6.22) -> MP265
IDO1 (biochemical pActivity 5.6; cellular pActivity 4.9) -> PD181867
IDO1 (biochemical pActivity 5.7); PTPN1 (biochemical pActivity 5.42) -> CAULERPIN
IDO1 (biochemical pActivity 5.71) -> PD242038
IDO1 (biochemical pActivity 5.75; cellular pActivity 5.72) -> PD182170
IDO1 (biochemical pActivity 5.77; cellular pActivity 4.89) -> BENZENEMETHANETHIOL
IDO1 (biochemical pActivity 5.82) -> PD218723
IDO1 (biochemical pActivity 5.82; cellular pActivity 5.0) -> Naphthalene-1,4-diol
IDO1 (biochemical pActivity 5.84) -> IDO-IN-5
IDO1 (biochemical pActivity 5.85) -> PD180493
IDO1 (biochemical pActivity 5.85) -> PD242486
IDO1 (biochemical pActivity 5.85; cellular pActivity 5.03) -> PD182254
IDO1 (biochemical pActivity 5.89; cellular pActivity 5.19) -> PD182273
IDO1 (biochemical pActivity 5.89; cellular pActivity 6.1) -> PD188243
IDO1 (biochemical pActivity 5.9) -> PD101104
IDO1 (biochemical pActivity 5.92) -> GARVEATIN C
IDO1 (biochemical pActivity 5.92); TDO2 (biochemical pActivity 5.52) -> IACS-8968
IDO1 (biochemical pActivity 5.92; cellular pActivity 4.82) -> PD180399
IDO1 (biochemical pActivity 5.92; cellular pActivity 6.34) -> PD242422
IDO1 (biochemical pActivity 5.96; cellular pActivity 6.0) -> PD226048
IDO1 (biochemical pActivity 5.97); TDO2 (biochemical pActivity 6.35; cellular pActivity 5.14) -> PRZEWAQUINONE A
IDO1 (biochemical pActivity 5.97; cellular pActivity 5.55); CRBN (cellular pActivity 5.55) -> PROTAC IDO1 Degrader-1
IDO1 (biochemical pActivity 6.0); AGXT (biochemical pActivity 5.54) -> PD242449
IDO1 (biochemical pActivity 6.09); AGXT (biochemical pActivity 5.74) -> O-Benzylhydroxylamine (hydrochloride)
IDO1 (biochemical pActivity 6.16) -> ANNULIN A
IDO1 (biochemical pActivity 6.19; cellular pActivity 6.26); CRBN (biochemical pActivity 6.54; cellular pActivity 6.54) -> NU223612
IDO1 (biochemical pActivity 6.39); IDO2 (biochemical pActivity 6.95) -> IDO2-IN-1
IDO1 (biochemical pActivity 6.42); MAOA (cellular pActivity 4.34); MAOB (cellular pActivity 4.19) -> CINNABARINIC ACID
IDO1 (biochemical pActivity 6.52) -> O-[(3-Chlorophenyl)methyl]hydroxylamine
IDO1 (biochemical pActivity 6.54; cellular pActivity 7.01) -> IDO-IN-3
IDO1 (biochemical pActivity 6.67) -> Dehydro-α-lapachone
IDO1 (biochemical pActivity 6.72) -> PD179579
